Set: dorsal part of PcP
Species: Mus musculus (genes given as human orthologs)
Database: Harmonizome dataset Allen Brain Atlas Adult Mouse Brain Tissue Gene Expression Profiles
Set type: tissue
Association: gene-tissue associations by differential expression of gene across tissues
Measurement: gene expression by in situ hybridization

High expression (977):
C1QL2, SHPRH, MAPK1, PHIP, GPR34, RANBP6, VPS13C, UBP1, MED17, CERS6, POLG, NXT2, RNF169, ZKSCAN1, EDEM2, RBM15, CDC23, LRRTM4, UNC5A, ARMCX2, EHD1, NOP58, TRIT1, SORBS1, ATXN7L2,
BABAM2, UMPS, KLHL22, TRPC6, LRP1B, UBE2D1, SAFB2, CYP7B1, KLF13, SRSF10, YPEL4, MED13, NPRL3, ZNF566, CRLF1, GNG10, RPS15A, RPS14, BMS1, SNTB2, PPP1CB, SNRPA1, MED16, CARMIL1, EZH1,
DCPS, DTWD2, CNNM1, SIN3B, MGA, SLC7A14, CLVS2, RNF114, PIP5K1A, CRY1, GTSF1, NCK1, IPPK, RBM12B, VCF1, EPHA7, UGGT2, RYR2, CYS1, ZPLD1, LRFN5, CREBBP, TASOR, RCC2, TSSK4,
SLC4A7, PPFIA2, PCNX4, DUSP4, IFT20, KDM4C, CYC1, STX6, ZFPM2, NAA40, MEIOB, LINGO2, MAP3K2, MPI, SLC16A7, UBALD2, GPD2, ZSWIM4, TRIM44, BCL7A, VPS4B, DMRTA1, FOXK1, RALGAPA2, TARDBP,
ADAMTS17, BDNF, SACK1C, SLC25A42, PDE4DIP, NUP214, UBXN1, CHCHD3, TNRC6C, MARK2, CBFB, SEC23IP, C2CD5, FAM220A, PCGF6, KIAA0232, DHRS7B, MED25, ACAP2, DCTN2, GLG1, TTLL6, NUP133, IP6K2, PCDHA5,
FBXO21, TNPO2, HDAC1, CNOT8, STX5, SHISA9, NT5C1A, TSC2, TMEM108, NSUN7, PPP1R13B, RSL1D1, THG1L, CHMP3, DRG1, TTC27, PTPRA, MSL2, NCOA3, STXBP6, PLCB2, MIB2, EMG1, INTS6, ADCY2,
ST6GALNAC3, STAG2, COX20, STX2, RFX3, MFAP3, TDO2, PPP1R26, CTSA, USP34, MARK3, HNRNPH1, RASL10A, SH3GL1, DSP, ZBTB43, MAZ, AGO2, NUDT13, RETREG2, EML5, GCDH, HOXC8, SS18, DIMT1,
GLI3, TAFA2, TCP11L2, ZNF644, H2AZ2, EDC4, RASAL2, CSDE1, MPHOSPH10, MRPS15, DDX21, EME1, ITGA7, GMPPA, TOLLIP, SF3A3, LCT, HDGFL2, IL1RAP, PROX1, MTMR12, DDX41, PRDM5, RCCD1, TBP,
KCNK6, MTG2, HTR4, FAM117B, TNIK, TNFRSF25, SLC25A27, NRN1, DGKI, SRRT, TDP1, GFOD1, MYO1H, ARHGAP20, FYN, XRN1, ITM2B, MMD2, GREM1, ZBTB17, SPNS2, KMT5B, AKT3, KCTD4, FGF17,
SNRPD1, OLFM4, GPR151, SUSD4, PXYLP1, ELK1, KCNJ11, COPZ1, NTF3, KCNJ3, SYT17, ORC6, ZNF592, TOB2, TTC13, ARPC2, RNF19A, CLOCK, CIRSR, RBM26, RAP2B, FBXO25, RAB40B, ARSJ, TRIM32,
CSF2RA, RNF34, RO60, LYST, CADM2, CBFA2T3, YTHDF1, DCAF13, B4GALT4, VPS13B, CRYGS, SMOC2, C19orf18, WDFY1, PRDM2, ABHD17C, TTC28, TAF1A, TIAL1, ZFTA, TIA1, CCNL1, ZNF280D, CDC42BPA, NMT1,
PCGF5, THNSL2, MAS1, FHIP1A, C1R, QRICH1, ADGRD1, PLK5, MTMR1, GARRE1, CDH9, KMT5A, KRTDAP, TRIM11, ST18, DOT1L, SFI1, ORAI2, RPL13, HNRNPM, OR4M1, ACVR1, GTPBP10, PHRF1, CRTC1,
ATP6V1F, IFT140, JRKL, GLRX2, SAP30BP, SMARCAD1, NXPH2, RPL10, XPR1, RPS18, SPATA2, SLC25A51, OGA, TRMU, GATAD2B, ZNF106, NDUFAF3, TYK2, HNRNPAB, MFSD8, TNF, BTAF1, LHFPL2, PKIB, CCDC85A,
CLP1, ACBD7, TOGARAM1, NARF, ELMO2, CPOX, PRDM15, FAU, TRAPPC14, CBX6, PLAUR, MINDY3, CNKSR2, CUL9, DCAKD, MRPS9, RPS10, CCT2, DAPK1, MSL1, CIITA, CPD, KSR1, ZNF512B, TMEM80,
DOCK10, TTC36, ABHD13, TIMM23, SP3, REV1, AMTN, VIRMA, PIP4K2C, MED13L, DTX3, TRMT13, TUBGCP5, RAD52, LDAH, GLIS3, SFMBT1, HECTD4, MYNN, VPS45, ZNF18, KBTBD7, POPDC2, MCM6, OR52B2,
SNRNP40, SMARCA5, UBALD1, NPR2, SPTBN1, DUSP19, DHX32, MFN2, MED12L, PRKCQ, PIP5K1B, FOXRED2, MAPK3, VGLL2, ANKRD44, MARCHF11, PUS7L, ISLR2, SLC39A6, YWHAB, YWHAG, TMEM8B, TGIF2, RYR1, WAC,
PLEKHA2, PPP6R1, WDR77, EPOR, CNRIP1, SKIC8, DIXDC1, PRP4K, TUB, KCTD6, RHOT2, SMAD3, FAM161B, AUTS2, RTP2, NOC4L, FNIP2, RNASE11, TSGA10, SIAH1, SUZ12, GID4, SEC24D, TBC1D20, OR4C3,
H2AC4, GPBP1, RPRD1A, WNT7B, RNASE12, MSX2, ATP4B, MTA1, BLZF1, STX12, FAM163B, SEMA5A, UNC79, MMP10, SLC12A6, SEC31B, MS4A2, WDR64, NR2C2AP, CWC27, SIPA1L3, KCNU1, KLHL41, ZNF597, KCTD13,
TANC2, FXR2, CUL3, FAM135B, KDM6B, SMARCD1, RPL18A, IQGAP2, DPM1, LY6D, NTNG2, HEY1, KMT2E, CCDC71L, HEBP1, RMC1, PPP1R11, HMBOX1, BAG4, DERL1, FYCO1, PLEKHM3, FREY1, CDON, NUMBL,
CPLANE2, CLEC16A, RPSA, TRAPPC11, ZFP90, MAU2, PEA15, ABCB10, CFP, RPS26, PCMTD2, ZNF646, GMPR2, PPP4R2, RTCB, NEK6, MOB3A, GPN1, RPL23, TMEM68, SYS1, SCN3B, METTL8, RNF126, CCDC47,
PPP1R1A, OR10P1, ASB10, YIPF3, USF2, DKC1, DUSP12, POLR3B, TXN2, SREK1, LRP6, MYO3B, MIB1, ARFGAP1, NUFIP2, NOB1, TSSK1B, FRY, AHDC1, TAB2, RTF2, GRIN2A, PCDHB8, PPRC1, RSBN1L,
UBQLN4, POLR2J, WDR91, KCTD5, RAPGEF5, CDK7, TFIP11, SYF2, IFT70B, ZEB1, COQ8A, DHX33, WFIKKN1, ARHGAP39, BCLAF1, EHMT1, WDR75, POMGNT1, CTTN, OR2T1, PGAM5, MATCAP1, LOC100506944, PDZD11, OR51E1,
ACOX1, OR6K2, AMER3, POLR3E, THOC2, NADK, CDKL3, VEGFD, VPS16, TMEM243, RAB11FIP2, TTC5, C1orf198, KATNA1, SCN3A, CCBE1, NEK8, OR6N1, SLC38A5, MAPK7, SETD3, RB1CC1, NRG2, R3HDM4, SERINC4,
DPF3, GLO1, ANKRD45, SYT14, SLC6A15, RAB5C, GDPD4, NFIX, EHD3, PPP1R3B, UQCC4, PNKP, LRCH2, ZC3HAV1, CFL2, ANXA6, FAM216A, CASP16P, CLCN3, MROH6, USP13, NSD3, AGO1, GNL1, HAUS5,
LGI1, ANXA11, NFIA, SLC25A34, PLA2G4F, KLHL28, SLITRK3, MEX3D, BRD10, NOTCH1, WASF1, ASAP2, RTP1, MTCH1, CCAR1, NUCKS1, PIK3R2, CBR4, THBS3, RPE65, PDS5A, SLC66A2, BBX, WIPI1, PTCHD4,
NUBPL, CHID1, NCAPD3, CYB5D2, SHROOM4, SPATA3, SMAD4, CDH8, MLYCD, HDAC10, KCTD21, RNF141, ATP6V0E2, SSRP1, DHDDS, ELP2, RACK1, TTYH3, MVP, KBTBD2, MAT2A, HMG20A, RIC1, NDUFS4, MPV17,
SEC16B, RFC1, IL1R1, NHSL1, TMEM59L, NASP, SH3YL1, SNX15, DUS3L, EQTN, SLC26A4, MED19, TRIM55, NR2C2, B3GNT2, PPP6R2, VPS33A, CNEP1R1, UBN1, ZNF189, NLRC5, PSMA1, PARP2, ZBTB25, MLLT6,
RNF14, RLF, CLK4, KMT2C, ENOPH1, PLEKHG5, N4BP1, EPHA1, TNR, PLCG1, PLPPR5, SIPA1L2, ZNF707, API5, MMP28, SYN3, DDX18, MCL1, ITGAM, PFAS, JPH1, ARID4A, MLF2, FLCN, ZBTB39,
TVP23A, MTR, WDR13, ZC3H11A, C8A, NAA25, PIGS, METTL2A, ZDHHC24, RWDD4, FAM110B, INTS10, MIER3, GALNT17, LONRF3, SCML4, PCDHA13, VWA3B, PTCHD3, CDHR5, RBBP5, JMJD1C, HERC1, YTHDC1, SPON1,
EMSY, MXD4, ARCN1, ELP1, UBE2E2, PROP1, BRD2, RFX2, UCHL3, ALG3, PALM, KIDINS220, SEC11A, TAB1, STARD7, TNKS2, RFX6, FHIP2A, DNAJC14, NFIB, FBXW11, SEPTIN2, KRT5, UBQLNL, CHORDC1,
PORCN, NR3C2, PTPRJ, SSU72, PISD, PCK1, CD8A, CEMIP, HNRNPL, DSCAML1, RPL27A, AK5, KLHL9, RBM22, TNC, EPN2, NCOR1, ADAM15, POLR2A, SLC29A4, MORN2, AGBL1, FYB1, ZFP1, TXNDC9,
CDC42EP4, BPTF, FKBP15, RPS3, CXXC1, PPP1R16B, GAREM1, TIMMDC1, SLC39A11, SERPINB8, FSIP1, PI16, MICAL2, STK32B, ZEB2, PCDHGA5, STK11, CWF19L2, MAPKBP1, TELO2, OAZ1, ZC3H4, ZMYM2, ATG13, COG4,
TENT4B, VHL, SPATA25, XPA, GSE1, OR1D2, CAMTA2, SERPINF2, ZCCHC7, PCDHB5, NOP53, LMX1A, TNFAIP2, LENG1, ZMAT2, CCDC51, KRABD3, LRATD2, SDCCAG8, DHX35, C11orf68, LIN37, ST7, PSMB2, TUBGCP2,
ELL, FAM133B, KLHL3, CNOT9, NOTO, CGAS, RPS17, FAM219B, GTF2F1, ZNF277, POLDIP3, RPL26, NME6, MPRIP, SIM2, ANKH, CALR, EFHB, PABIR1, YIPF1, COXFA4L2, ZNF436, PAQR9, PITPNM2, NUMA1,
FOXN4, NUP85, KATNAL1, WFDC5, PIGB, GABRA5, SPX, DVL3, TCEANC2, RPS6KA2, BCL11B, EVC, PMPCA, RPTOR, DUSP7, ANKS6, SNTG1, SYT7, TMEM150A, CROCC, TOE1, C11orf52, EGLN1, C14orf119, KAT6A,
ANKMY1, NEIL1, SYNE4, SERTAD4, SHLD2, PSRC1, AP3B2, CIPC, AQP3, FBXO34, U2SURP, CDKL1, NSF, TNFAIP6, MTDH, ACOT13, RIT1, ARHGEF17, FER, NSMCE3, CDK4, PRR29, SMARCD2, PTPN21, CBFA2T2,
C1orf210, FOXO1, PKD2, TRIAP1, NOP2, GPC4, CCDC66, POU5F1, NR1I2, TMTC2, CYP2C8, MAK16, MLLT10, TNFRSF18, CZIB, MRPL30, SPSB1, ANKRD42, DNAL4, FOXJ2, CMTM2, NCBP2, SYCP2, CRX, TANC1,
PLA2G2F, NME7, TFF1, ZHX3, H4C16, TERB2, PABPC1, GPR160, ARHGEF25, LUC7L2, YOD1, FABP1, GNG2, TMEM116, BRIX1, ADGB, ITCH, MGAT4C, ARFGAP2, RRAS2, CACFD1, RPS27A, CBX7, DOHH, KEL,
LGALSL, MID1, TCEANC, PTPRO, INTS12, GARIN1B, EIF3H, LY6G5B, CRMP1, KCNK10, MFSD2B, AMBRA1, MARCHF9, RILP, CRKL, FUBP3, SSBP1, ZNF668, AMT, ZCCHC18, EYA1, NUP93, SND1, RNF220, TMED9,
CBLB, RNF10

Low expression (613):
TMC2, KRT7, ROPN1L, MCOLN3, ETV6, STAC2, TSHZ2, TAP2, SLC16A4, TENT5D, CCN2, TRAF3IP3, EPX, S1PR4, SNX5, NELFE, ANKRD29, VPS37A, SFRP1, PLBD1, CFAP263, RASSF7, SDF2, CRYBB1, MMRN2,
KCNK13, C14orf180, GFUS, SLC68A1, TMEM97, CTSK, IL20RB, ARHGAP26, CDC34, FBLN7, CD200R1, TAS2R46, SPOCK1, SLC33A1, CCDC70, MT-ND3, TMEM255B, GABRA6, SMC1B, EPS8L3, DNAJB12, BLM, GLP2R, NR1I3, XIRP1,
TRIM60, HDLBP, DQX1, PLLP, LY6G5C, HOXA3, MCRIP2, OTOL1, HIP1, TRPV1, SLC30A9, CLEC1B, DLX1, PAPOLA, RUSC2, CAMKMT, CANT1, SLA, DSC3, SLC43A1, IMPA2, ZNF438, GNG11, ZBED5, SACK1H,
RIPPLY3, EMD, SLC2A8, FUCA2, GEN1, LIAS, BCR, LGMN, IMPG2, TMEM240, GZMH, MOS, ATAD2B, NTRK2, BLTP3A, SHH, ACKR4, DNAJC21, MRPL4, C1orf146, ZCCHC4, CPE, PLET1, BAG2, DTNBP1,
OTP, EPB42, AGTR1, RUBCNL, CD274, TMEM219, EZR, MYH4, EAF1, SEPTIN14, RND3, ESS2, WASHC1, TXN, SPG11, OMG, TTLL1, LYPD4, PAICS, SMPD1, FBN2, TAF1D, DEPDC1B, MDC1, PDSS2,
UGP2, NSUN5, ALDH1L2, ARHGEF12, HESX1, ZFP42, ABCB4, RAB22A, FBXO36, NXPH4, CASKIN2, GEM, ELOC, MMP11, APP, CFAP298, CATSPERG, EMILIN2, GHRHR, PID1, APBB1, CCL22, SPIRE1, ACYP1, FAM234A,
RUNX1, SIX1, IL7, SPTLC3, IL17A, FAM76B, THTPA, TTLL12, HAO1, MYO1G, CCL28, MYO1F, COX4I2, SLC31A2, EVA1A, FBRS, KCNE2, CCN4, PAX8, ENPP2, MEIS2, COX6B1, FBXO2, SYPL1, CFAP68,
DAD1, KARS1, NTSR1, JAM2, ETNK2, NMUR2, DSG1, ZNF654, CPAP, CST9L, AKAP6, SNRPD2, MS4A6A, UBIAD1, OPRD1, AGRP, SELENOT, NDUFA6, CYTH4, SBNO1, TIMM22, CCKBR, ZG16, STEAP1, WDFY4,
TAX1BP1, ADAM2, APLF, ERAP1, ALG14, ADAMTS9, OCM, DOCK7, DPH2, LRP2BP, GMDS, STBD1, FGF8, CREB3L3, LYZL1, NAPA, KGD4, ADAMTS2, CMTM4, IFNAR1, CHGA, URGCP, ACADL, FOXD4, GJA8,
PRSS12, WNT11, CLIC5, CBLC, KRT26, ARHGDIG, MAP3K11, FKBP6, CLCN6, CXCL16, MYDGF, BSG, SLC5A11, MYH11, GPR87, PGD, LMTK3, SPDL1, OR13A1, GHDC, CYP4F8, TSC22D1, AHSG, DLX2, HLCS,
LINS1, ETAA1, LANCL1, MPPE1, AP3S2, SELENOO, CLDN9, XKR8, MUC6, GPANK1, RNF130, GSDMA, AASDHPPT, VKORC1L1, SLC35B3, HSPA5, FOXB1, UBL5, GBP3, COL5A2, VTA1, NHERF2, ARMC12, FSCN3, SLC35F1,
PLK4, PROCR, ADRM1, ACTA1, LDB2, ADM, SRGAP2, ESR1, HAX1, VPS72, IAPP, TERF1, SRXN1, CENPH, REX1BD, DNASE2, ZKSCAN8, KCNIP1, ERCC8, SLC45A3, HOXC11, ATP6V1C1, AICDA, CDS1, LSM4,
B4GALT6, RLN3, ABCA6, LRRC14, PLPP7, DBNL, DCDC2, GNRH1, FLI1, TMEM50B, ERAL1, COL6A1, ITPRIP, PSAP, MICAL3, GMFB, RPAP1, RBM19, HMOX1, MYBBP1A, COIL, AMZ1, GAS1, F13A1, LILRB3,
TSSK3, TUBA1B, CDK1, SCYL1, ARHGAP25, ACSL5, TRMT9B, DNER, CCDC54, CYSRT1, SLC16A6, DBT, NUDCD3, AQP5, ADGRL2, ANGPT1, SLC30A4, GALNT11, ADAMTS14, PCTP, CFAP20, PADI1, UCN3, SBSN, LCK,
PNPLA1, TSPAN9, BRSK1, MPZL2, PDLIM1, NEK2, FADS3, PCSK9, MRGPRE, OSER1, CUL5, CNTFR, GADD45B, C5orf52, GTF2B, TAAR6, CCL19, CFAP58, ATP12A, THOC3, NEGR1, RAP2C, MUC5B, LMX1B, VIL1,
OR11L1, KIAA0513, GFI1B, PCSK1, ADAMTS4, OIP5, STOML2, EXOSC6, KCNV2, TSACC, DAZ2, SPG7, PAX9, TCF25, GPR174, ATP6AP2, LRRC26, CCDC39, FRRS1, OS9, TMEM218, DOK5, COMTD1, CERCAM, NLRP3,
ACBD6, F2, PTN, GRIN3B, PSMD12, CDYL2, F7, HOXA5, GNPDA2, ARHGEF16, ZNF639, IDH3G, GZMK, DYNC1I1, PRKCSH, DNAJC8, MRPS18A, MFSD6L, HSD17B2, GJD2, RBBP8, ART3, ZRANB3, RBM15B, ACTC1,
CDC37, PAX4, C3orf38, EFCAB14, GPRIN2, FBXO44, FBXL21P, NIBAN1, AFP, POLR2C, ITFG1, PTTG1IP, LOC101928991, DYNLT4, PGBD1, TMEM215, MTRES1, SYNC, PKIG, HPGDS, CCN5, KIF23, YAP1, SSTR5, SULT4A1,
TNFRSF12A, TRHR, VILL, BBC3, PLS1, RAB7A, RPH3A, IL1A, CRH, ANKRD11, FRG1, GNA14, REEP5, SERPINI1, DUSP10, BMP2K, ABCD4, SPACA4, TRAPPC6B, HAPLN4, TGIF2LX, TRPV2, ARMC2, LACTB, EFCAB6,
SLC14A2, NINJ1, TRAPPC4, FAM174C, PARP3, CAVIN2, BLOC1S1, PTGR2, PLB1, TGM4, MED23, EMP3, SLC25A11, LSM12, RASGRP4, BEGAIN, LEPROT, PHYH, SUPT6H, RPS6KA1, TMEM120B, RABAC1, STX1B, AADAC, GLMP,
GNAT1, EIF2A, BIRC2, EMC7, ACADS, C16orf90, ANKRD60, CHCHD10, GPX5, EFHD2, PLCE1, CDCP2, TMBIM4, LIPE, USP35, AMELY, ADAM21, ZSWIM3, ARFIP1, INTS1, ADAMTSL5, IDE, TRPM2, RNF115, HES6,
ATRAID, LMAN2, SINHCAF, TREX2, BCL2L10, AFF3, ST3GAL3, ALKBH1, ACSM2A, MPZ, F5, FKBP2, ARL2, TRIM56, SCNM1, ASCC3, STMN2, LMBR1L, PRDM9, AKR1C3, ATP5F1A, TRAF5, FRMPD1, CBR1, NTF4,
SGCD, NDUFB8, CCDC25, MAMSTR, KIAA1328, KCNMB3, IKZF1, OR10C1, HOXD8, CNTD1, SSR4, ETHE1, PSAPL1, EEFSEC, AIRE, DPH6, POLD2, ASB9, TFCP2, LDOC1, SPATA31F1, NME8, RABL2A, NAA16, CAPNS1,
GOT1, SCN4A, FER1L5, PRPF8, C12orf60, POLR3C, BACC1, NUDT16, TRPC7, UTRN, TMT1A, CD79B, VPREB3, MRPS12, GMNN, EXO5, ATP5MF, HADHA, TBX15, HOXC4, CLHC1, BAZ2B, ACTB, CTSB, ZNF750,
LRRC8A, STXBP1, PRSS56, MBNL2, RALGDS, C12orf42, INTS7, MSH2, CYB5R1, GTF2H4, CENPN, TMEM52B, CDX2
